Organism: Xenopus tropicalis
Source: Alliance of Genome Resources disease annotations
Evidence codes: IEA electronic annotation

Associated genes (1):
- atg4d (autophagy related 4D, cysteine peptidase): implicated via orthology, IEA based on ATG4D (Hsa)

Disease: spermatogenic failure 101
A spermatogenic failure characterized by male infertility due to nonobstructive azoospermia that has material basis in homozygous or compound heterozygous mutation in the ATG4D gene on chromosome 19p13.
Identifier: DOID:0070730
Synonyms: SPGF101
Parent terms: is a autosomal recessive disease; is a spermatogenic failure
